Organism: Drosophila melanogaster
Source: GTRD 18.06
Method: at least one ChIP-seq meta-cluster of the factor in the promoter, -1000 to +100 bp from the transcription start site

Bound genes (233):
Abp1, Acat1, Adck1, AGO1, alphaSnap, amon, Anp, aop, Apoltp, aralar1, asRNA:CR44512, bark, beta-Man, betaTub56D, Brf, btsz, CCHa1-R, CenG1A, CG10600, CG11417, CG11857, CG11899, CG12643, CG1275, CG13204,
CG13390, CG13501, CG13896, CG13921, CG14100, CG14442, CG14610, CG15390, CG1607, CG1635, CG1677, CG17294, CG1812, CG1888, CG2003, CG2059, CG2656, CG2930, CG2993, CG31224, CG32512, CG3253, CG32573, CG33116, CG33155,
CG33169, CG33170, CG3349, CG33792, CG3609, CG3625, CG3632, CG3919, CG4049, CG42512, CG42526, CG42564, CG42699, CG43069, CG4360, CG4440, CG4887, CG5335, CG5776, CG5853, CG6044, CG7006, CG7379, CG7737, CG7744,
CG8067, CG8079, CG8320, CG9399, CG9471, Charon, CHMP2B, Ciao1, Cnep1r2, Coq3, CRAT, CstF64, Ctf4, ctp, Cyp6u1, Dlc90F, Dph4, Drat, dsd, DUBAI, Dus2, E(spl)m2-BFM, E(z), edl, eIF2Bbeta,
eIF3c, Elp5, Ent2, ERp44, FBgn0036999, FBgn0037636, Fbxl4, Fem-1, fkh, fs(1)h, fws, fz2, Gapdh2, Gcn5, gish, GlcAT-S, Gli, Gp150, Gpat4, Gprk2, GstE13, GstT4, gw, heca, Hex-A,
Hexo2, HPS1, htk, Idh3b, jagn, Jheh3, jigr1, Kank, l(1)G0320, Lamtor3, levy, Liprin-beta, lncRNA:CR31840, lncRNA:CR43126, lncRNA:CR43130, lncRNA:CR43287, lncRNA:CR44178, lncRNA:CR44760, lncRNA:CR45643, Lon, Lsd-2, MAPk-Ak2, Meics, Meltrin, MESK2,
MFS10, MFS18, Miro, Mmp1, mRpL4, mRpL41, mRpL53, mRpS23, MTF-1, muskelin, Nct, Neb-cGP, nebu, Ns2, Nxf3, Or9a, Orp8, Pal1, PAPLA1, path, Pdrg1, Pex11ab, ph-p, Phs, Pi3K21B,
PIG-F, Pits, Pld3, PNPase, Polr1D, POSH, Pten, puc, Rac2, RapGAP1, Rbsn-5, regucalcin, rhea, RhoGAP19D, RpS28b, RpS7, sds22, sea, Sema1a, sgll, simj, Sirt2, snoRNA:Psi28S-2626, sp3, spict,
Spn55B, sqh, ssp2, stau, stwl, Sumo, t-cup, TAF1C-like, Tcs5, Tep2, Tep4, Tgi, Tmem18, Trmt6, tRNA:Arg-CCT-1-2, tRNA:Arg-CCT-1-3, tRNA:Asp-GTC-1-4, tRNA:Ser-TGA-1-1, tRNA:Ser-TGA-2-1, Trp1, ttv, Tusp, Ufsp1, Ugalt, ver,
Vha100-2, viaf, Vinc, Vps36, wmd, yin, yki, zf30C

Factor: Jra (Jun-related antigen)
